Organism: Homo sapiens
Source: ChEA3 tissue library, colon
Content: genes co-expressed with the factor in samples of this tissue

Co-expressed genes (300):
GZMH, FCRL6, FGFBP2, TBX21, CD8A, HBM, ALAS2, IFIT1B, AHSP, MATK, LIM2, TRGC2, TRBV7-3, KLF1, MYL4, HBG2, HBG1, GZMM, AC104389.1, KRT1, KLRK1, S1PR5, MLC1, HBQ1, FKBP8,
HEMGN, EOMES, TRBV7-9, NKG7, HEATR9, CTSW, TRGC1, CD3D, CD8B, SLC4A1, CX3CR1, TBC1D10C, LAT, LCK, TRBV4-1, TRBV21-1, TRBC1, GYPB, OR2W3, KIR2DL3, TRBV3-2, RP4-742C19.12, RP11-1094M14.8, TRBV7-4, TRBV7-7,
MYO1G, TRAV5, ARMH1, SEPTIN1, PYHIN1, GATA1, FBXO7, TCL1B, TRAC, CD6, FAM78A, SASH3, CTD-2545M3.6, TRBC2, TSPAN32, C19orf84, C11orf21, PVRIG, ITGAL, RASAL3, S1PR4, PTPRCAP, EPB42, IGHD, TRAV24,
RAB37, TRBV10-3, GZMB, GTSF1L, KEL, ITGB7, IL2RB, TRAF3IP3, CORO1A, HMGB3P32, TRDC, CD3E, EVL, RASGRP2, ASH2LP1, TRAV12-1, CD7, CSTP1, TRGV10, ZAP70, CD37, DEF6, TRAV14DV4, PHOSPHO1, ARHGAP30,
OR13A1, TRBV6-1, HBD, SAMD3, P2RY8, ARHGEF1, ARHGAP45, MPO, KCNAB2, PPM1M, LIMD2, GIMAP1-GIMAP5, PSTPIP1, GPSM3, SAP25, GRAP2, CD79B, GYPC, ACAP1, TRAV21, BIN2, VPREB1, TTC24, KLRF1, FCER2,
UCP2, RNF166, CRIP3, FGD3, PDCD1, TRAV12-2, WAS, HBA2, SH2D1B, DOK2, DNTT, FCMR, TRAV6, AC138649.1, GNLY, CCR7, SLC25A39, CXorf65, BCL11B, ADGRG5, ABHD17A, TRGV9, ARHGAP4, GPR171, RGS19,
RBM38, CLEC2D, ANXA2R, APBB1IP, LTB, LYL1, SIPA1, RP11-75L1.2, TCF7, GIMAP7, CD2, STK10, TRBV6-6, NCF1C, KLRC4-KLRK1, NCF1B, HBB, RUNX3, CERKL, SSTR3, PTPN6, PLCB2, PRTN3, TRAV8-4, RAC2,
VAV1, CSK, C16orf54, TCL1A, GAB3, R3HDM4, DGKZ, RIN3, ARHGDIB, PRF1, SH2D2A, CCM2, GPR18, AKNA, PIK3CD, CYTH4, AGER, PCP2, MAP4K1, TMC8, ZNF671, FGR, GIMAP4, FMNL1, NFE2,
CD48, FUT7, NLRC3, CD247, ARHGAP9, RGS14, PRG2, ELANE, SMIM1, CD244, PRSS57, OSCAR, HVCN1, CDC42SE1, TRAV8-1, TRBV12-4, SELPLG, PARVG, LSP1, ITGB2, DHFRP2, SLC25A37, KIR2DL1, ARRB2, TRAT1,
ADAM8, PLEKHF1, KIR3DL2, TRAV41, CARD11, KLRG1, PTCRA, ANKRD13D, CARMIL2, TESPA1, GATA3, SELL, RP11-564A8.8, SYTL1, CD53, AGAP2, CCL5, PNMA3, FCHO1, RP11-330H6.5, HCLS1, SUSD3, CD40LG, HLA-B, KIR2DS5,
HLA-C, GMFG, ITGAM, THEMIS, PRKCB, ARHGAP25, CLEC12A, KLRB1, TRBV6-2, CD5, SH2D3C, DEFA4, CTD-3214H19.16, HLA-A, PIK3R5, RIPOR2, IL18RAP, MYO1F, MOB3A, PATL2, NCR3, SEMA4D, PRAM1, PARP10, TRBV18,
TRBV6-3, IKZF1, NCF1, GIMAP2, TRBV5-8, CFP, BTG1P1, CORO7, PGLYRP1, MAL, MSX2P1, LRCH4, CDKN2D, MYOM2, TRBV24-1, DEFT1P, C19orf38, ARAP1, ICAM3, IRF5, RHOG, SLAMF6, GRK6, DMTN, TRAV10

Transcription factor: ZNF683 (zinc finger protein 683)
